Organism: Homo sapiens
Source: Orphanet rare diseases and associated genes

Associated genes (2):
- PIK3R5 (phosphoinositide-3-kinase regulatory subunit 5): disease-causing germline mutation(s), PMID:22065524
- SETX (senataxin): disease-causing germline mutation(s) (loss of function), PMID:20301333 PMID:14770181

Disease: Spinocerebellar ataxia with axonal neuropathy type 2
A rare autosomal recessive cerebellar ataxia (ARCA), characterized by progressive cerebellar ataxia associated with frequent oculomotor apraxia, severe neuropathy and an elevated serum alpha-fetoprotein (AFP) level.
Identifier: ORPHA:64753
Parent terms: is a Genetic peripheral neuropathy; is a Autosomal recessive cerebellar ataxia due to a DNA repair defect; is a Rare genetic brainstem or cerebellar disorder with ophthalmic involvement as a major feature; is a Rare brainstem or cerebellar disorder with ophthalmic involvement as a major feature
